ZNF853 (zinc finger protein 853)
Homo sapiens, ChEA3 tissue library, skin

Content: genes co-expressed with the factor in samples of this tissue

Co-expressed genes (300):
KHSRP, ZBTB12, PBX2, MTA1, PRRC2A, GDI1, SMO, LLGL1, MAZ, RP11-364B14.3, ZNF768, PODXL2, CSNK1E, EEF2, MGAT3, SMARCD1, SMARCB1, GANAB, LONP1, MDK, ASB12, LL0XNC01-240C2.1, FAM171A2, MARCKSL1, MAML1,
ALKAL1, WDR6, ZNF664, DIPK1B, NEURL4, VARS2, ILF3, B4GALNT4, STRN4, SNRNP70, SHD, TCF3, ISYNA1, MEGF8, RNF40, HIRA, PLCG1, GNB1, RBM38, ARVCF, MYH10, CERS1, EFNA2, MACROH2A2, BRSK2,
DHX30, DBN1, KDM5C, USP19, SF3A1, CDK16, CNNM3, UBTF, RHBDL3, PACSIN2, PES1, GDF1, UNC119B, PHGDH, ATF4, LRP5, HIC2, CRYGD, PTBP1, PRKCSH, RAC3, LSM14B, KLHL25, SAFB, BAG6,
RBM15B, PATZ1, CRISPLD1, TMEM121B, COL2A1, LRRC4B, BAHD1, KLHDC3, ZNF48, PARP1, TRIM28, YBX1, TOMM20, PFKL, FOXP4, TEAD2, SCAP, FBXL19, CHST10, GLYR1, BRSK1, NEO1, SNRNP200, SPINDOC, CTXN1,
ACIN1, ATXN2L, SMARCA4, ATXN7L3, CHERP, DAG1, CARM1, KHDRBS1, HNRNPUL1, CKB, PTK7, CCAR2, MEX3A, CPSF7, HNRNPAB, TAB1, PEX5, DKKL1, ITGA7, ITM2C, STMN3, EBF4, FAM168B, SSRP1, BTBD2,
SEPTIN3, C2orf72, HYOU1, GNAS, CBX2, EFNB3, HMGN1, ZNF703, ZNF423, HS6ST1, DDB1, SF1, GRB10, KLHL14, CALM3, DLG4, DCHS1, SBF1, ABL1, LIG1, CALY, GGT7, WDR82, RBM11, GTF2IP4,
UBA2, TMEM198, SREBF2, DIO3, DCAF15, MARS1, NLGN2, LRIG1, MAGED2, UPF1, EWSR1, IRF2BP1, LEMD2, CHTF8, PELP1, ANP32A, CMTR1, FLNA, PDIA3, BSG, TOX3, MDC1, PNCK, SF3A2, NOMO1,
DCAF12L2, U2AF2, TLE1, TSPAN3, APH1A, GXYLT1P3, EEF1G, LMNB1, MMD2, PRPF8, IGFBPL1, PURG, SOX8, ZNF777, RPL4, FXYD6, ZNF653, ASPNAT, RPRM, RPS2, SENP3, CSPG5, PEG10, REPIN1, MAGEL2,
GTF3C1, WSCD1, CNOT3, RPS7, PSD, PYGO2, PARD6A, PJA1, ZC3H7B, PKN1, NUDT10, INTS1, ALDH18A1, UBA1, NECTIN2, HEY1, CPSF1, BOD1, ERFE, CADM4, AXIN1, B4GALT5, CHD4, NONO, ZNF503,
TELO2, GTPBP1, PIP4K2B, OS9, PLD3, SLC6A8, NYAP1, ZBED4, DHX9, POLD1, ADRA2C, DPYSL4, POU4F1, FIGNL2, CRHR1, MANEAL, CDC42BPB, WDR45B, AKAP1, POU3F3, FAM222A, SRRT, KCNQ2, AARS1, TMEM94,
ZNF428, ENHO, CTNNA1, WDR5, CBS, GPRC5B, CMTM4, PYCR2, PKDCC, NGRN, MBD3, SULT4A1, RALY, FYN, NUP210, MTA2, DLST, SF3B2, SETD1A, SCAF1, EDC4, INPPL1, ABTB2, ADCY6, TBKBP1,
PTOV1, PRMT1, GNL1, PTMS, ARHGEF25, SLC16A9, PDE9A, FOXO4, BCL9, FAM168A, KLHL23, NEUROG2, SRC, HCFC1, RABL6, ADAMTS7, MCM2, CLPTM1L, SLC4A2, AKT1, RRP1B, PCSK4, DAZAP1, FAM131B, TSPAN18
